microRNA set: collagen type XIV trimer (GO:0005596)
Species: Homo sapiens
Database: miEAA, GO Annotations indirect mature

microRNAs (12):
- hsa-miR-1913
- hsa-miR-210-5p
- hsa-miR-3189-5p
- hsa-miR-324-3p
- hsa-miR-324-5p
- hsa-miR-4758-3p
- hsa-miR-548an
- hsa-miR-5699-5p
- hsa-miR-6752-3p
- hsa-miR-6801-3p
- hsa-miR-6810-3p
- hsa-miR-7108-3p
